microRNA set: ARMCX2
Species: Homo sapiens
Database: miEAA, miRTarBase mature

microRNAs (3):
hsa-miR-124-3p, hsa-miR-16-5p, hsa-miR-26b-5p
